Organism: Sus scrofa
Source: Gene Ontology annotations
Aspect: biological process
Evidence codes: IBA biological aspect of ancestor; IEA electronic annotation

Genes annotated directly (3):
- NCR3 (natural cytotoxicity triggering receptor 3): involved in, IBA
- CD2 (CD2 molecule): involved in, IBA; IEA
- CD48 (CD48 molecule): involved in, IBA; IEA

Genes annotated directly: involved in, IEA (9):
BAG6, CD244, FYN, IL12B, KLRK1, NFKBIZ, RASGRP1, SH2D1A, VAV1

Further genes annotated to more specific terms (31):
- LOC100155760 (interferon omega 1)
- IFNB1 (interferon beta 1)
- P49879
- IFN-DELTA-2 (interferon-delta-2)
- IFN-ALPHA-10 (interferon-alpha-10)
- PTPRC (protein tyrosine phosphatase receptor type C)
- A0A4X1W6J7
- TOX (thymocyte selection associated high mobility group box)
- LOC100156936 (interferon alpha-11)
- STAT5B (signal transducer and activator of transcription 5B)
- IFN-DELTA-6 (interferon-delta-6)
- RABL3 (RAB, member of RAS oncogene family like 3)
- IFN-OMEGA-5 (interferon omega 7)
- VAMP7 (vesicle associated membrane protein 7)
- CORO1A (coronin 1A)
- ELF4 (E74 like ETS transcription factor 4)
- NFIL3 (nuclear factor, interleukin 3 regulated)
- IFN-ALPHA-8 (interferon-alpha-8)
- IFN-OMEGA-7 (interferon omega 7)
- A0A5G2QHB7
- EMP2 (epithelial membrane protein 2)
- IFN-OMEGA-2 (interferon-omega-2)
- IFN-ALPHA-15 (interferon-alpha-15)
- LOC100737904 (interferon alpha-1-like)
- SLAMF1 (signaling lymphocytic activation molecule family member 1)
- A0A8W4F7R3
- IFNE (interferon epsilon)
- STAT5A (signal transducer and activator of transcription 5A)
- IFN-ALPHA-1 (interferon-alpha-1)
- AXL (AXL receptor tyrosine kinase)
- PBX1 (PBX homeobox 1)

GO term: natural killer cell activation
The change in morphology and behavior of a natural killer cell in response to a cytokine, chemokine, cellular ligand, or soluble factor.
Identifier: GO:0030101
Synonyms: NK cell activation
Parent terms: is a lymphocyte activation
Child terms with annotated genes: natural killer cell differentiation (9); natural killer cell proliferation (3); natural killer cell activation involved in immune response (21)
